Phenotype: decreased susceptibility to Retroviridae infection
Species: Mus musculus
Database: Mouse Genome Informatics, Mammalian Phenotype annotations of single-gene genotypes
Description: decrease in the likelihood that an organism will develop ill effects from infection with a Retroviridae virus or from components of or toxins produced by a Retroviridae virus
Identifier: MP:0020935
Synonyms: resistance to Retroviridae viral infection
Parent terms: is a decreased susceptibility to Ortervirales infection; is a abnormal susceptibility to Retroviridae infection

Genes whose perturbation gives this phenotype (11):
- Apobec3 (apolipoprotein B mRNA editing enzyme, catalytic polypeptide 3): Apobec3<Rfv3-r>/Apobec3<+> PMID:286744
- Ccr5 (C-C motif chemokine receptor 5): Ccr5<tm1Kuz>/Ccr5<tm1Kuz> PMID:16841089
- Cxcr4 (C-X-C motif chemokine receptor 4): Cxcr4<tm1Qma>/Cxcr4<tm1Qma> PMID:16841089
- Ddit3 (DNA-damage inducible transcript 3): Ddit3<tm1Dron>/Ddit3<tm1Dron> PMID:16936275
- Fv4 (Friend virus susceptibility 4): Fv4<r>/Fv4<+> PMID:1232464
- Gab2 (growth factor receptor bound protein 2-associated protein 2): Gab2<tm1Gsf>/Gab2<tm1Gsf> PMID:16314834
- Grb2 (growth factor receptor bound protein 2): Grb2<tm1Paw>/Grb2<+> PMID:16314834
- H2-Ob (histocompatibility 2, O region beta locus): H2-Ob<vic1>/H2-Ob<vic1> PMID:18057254; H2-Ob<vic1>/H2-Ob<vic1> PMID:28813660; H2-Ob<em1Tvg>/H2-Ob<em1Tvg> PMID:28813660
- Mst1r (macrophage stimulating 1 receptor (c-met-related tyrosine kinase)): Mst1r<Fv2-s>/Mst1r<Fv2-s> PMID:13892780
- Rmcf (resistance to MCF virus): Rmcf<r>/Rmcf<r> PMID:6306133
- Zfp639 (zinc finger protein 639): Zfp639<tm1.2Jaty>/Zfp639<tm1.2Jaty> PMID:23617998
